HPX (Homo sapiens): relations recorded in curated interaction databases

HPX interacts with ADAMTS1 (BioGRID) [PMID 26186194]; ADGRG2 (HPRD) [PMID 15174051]; ADRA1B (HPRD) [PMID 15174051]; AGA (HPRD) [PMID 15174051]; AGPAT1 (BioGRID) [PMID 33961781]; AHSG (HPRD) [PMID 15174051]; ALB (IntAct/BioGRID/HPRD) [PMID 15174051]; AMPD3 (HPRD) [PMID 15174051]; AP1M1 (HPRD) [PMID 15174051]; AP4E1 (HPRD) [PMID 15174051]; APOA1 (BioGRID/HPRD) [PMID 15174051, 24981860]; APOA2 (HPRD) [PMID 15174051]; APOA4 (HPRD) [PMID 15174051]; APOC1 (HPRD) [PMID 15174051]; APOC2 (HPRD) [PMID 15174051]; APOC3 (HPRD) [PMID 15174051]; APOE (HPRD) [PMID 15174051]; ATM (HPRD) [PMID 15174051]; AZGP1 (BioGRID) [PMID 24981860]; BBC3 (HPRD) [PMID 15174051]; BRAF (IntAct/BioGRID) [PMID 31980649]; C1QBP (IntAct) [PMID 28565870]; CABLES1 (HPRD) [PMID 15174051]; CAMK2A (IntAct/BioGRID) [PMID 31980649]; CAMTA1 (HPRD) [PMID 15174051].
HPX interacts with CCDC6 (BioGRID) [PMID 35384245]; CCR1 (BioGRID) [PMID 33961781]; CDC42 (IntAct/BioGRID) [PMID 31980649]; CDC45 (HPRD) [PMID 15174051]; CDCP1 (HPRD) [PMID 15174051]; CEP44 (HPRD) [PMID 15174051]; CFB (HPRD) [PMID 15174051]; CFD (HPRD) [PMID 15174051]; CFH (HPRD) [PMID 15174051]; CFTR (IntAct/BioGRID) [PMID 26618866]; CHKB (HPRD) [PMID 15174051]; CIR1 (BioGRID) [PMID 33961781]; CLCA2 (HPRD) [PMID 15174051]; CLU (BioGRID) [PMID 24981860]; CNOT1 (HPRD) [PMID 15174051]; CP (BioGRID) [PMID 24981860]; CRB1 (HPRD) [PMID 15174051]; CROT (HPRD) [PMID 15174051]; CST3 (HPRD) [PMID 15174051]; CTSL (HPRD) [PMID 15174051]; CTU1 (DIP) [PMID 21209336]; DCD (HPRD) [PMID 15174051]; DDX31 (IntAct/BioGRID) [PMID 28514442, 33961781]; DERL1 (HPRD) [PMID 15174051]; DGKG (HPRD) [PMID 15174051].
HPX interacts with DICER1 (HPRD) [PMID 15174051]; DMD (HPRD) [PMID 15174051]; EGFL8 (BioGRID) [PMID 33961781]; ELAVL1 (DIP) [PMID 21209336]; F2 (HPRD) [PMID 15174051]; F7 (HPRD) [PMID 15174051]; FGA (HPRD) [PMID 15174051]; FGB (BioGRID) [PMID 24981860]; FGFR1 (IntAct/BioGRID) [PMID 31980649]; FN1 (HPRD) [PMID 15174051]; GABBR1 (HPRD) [PMID 15174051]; GALNT12 (IntAct/BioGRID) [PMID 26186194, 28514442, 33961781]; GALNT2 (BioGRID) [PMID 33961781]; GARIN5B (HPRD) [PMID 15174051]; GC (BioGRID) [PMID 24981860]; GCN1 (HPRD) [PMID 15174051]; GDPD1 (IntAct/BioGRID) [PMID 26186194, 28514442, 33961781]; GFAP (HPRD) [PMID 15174051]; GJC2 (HPRD) [PMID 15174051]; GLUD1 (BioGRID) [PMID 21988832]; GNG8 (BioGRID) [PMID 33961781]; GRAP2 (HPRD) [PMID 15174051]; GSN (HPRD) [PMID 15174051]; HBB (BioGRID) [PMID 24981860]; HMGCLL1 (BioGRID) [PMID 33961781].
HPX interacts with HNF1A (BIND) [PMID 14988562]; HNF4A (BIND) [PMID 14988562]; HP (BioGRID/HPRD) [PMID 15174051, 24981860]; HSP90AA1 (BioGRID) [PMID 31273033]; IGDCC4 (HPRD) [PMID 15174051]; IGHG1 (HPRD) [PMID 15174051]; IGKC (HPRD) [PMID 15174051]; ITGA2 (HPRD) [PMID 15174051]; ITGB5 (HPRD) [PMID 15174051]; ITIH1 (HPRD) [PMID 15174051]; JARID2 (HPRD) [PMID 15174051]; KCNMA1 (HPRD) [PMID 15174051]; KIAA1549 (BioGRID) [PMID 31980649]; KLK10 (BioGRID) [PMID 33961781]; KLK3 (HPRD) [PMID 15174051]; KRT1 (HPRD) [PMID 15174051]; KRT10 (HPRD) [PMID 15174051]; KRT13 (HPRD) [PMID 15174051]; KRT14 (HPRD) [PMID 15174051]; KRT16 (HPRD) [PMID 15174051]; KRT5 (HPRD) [PMID 15174051]; KRT6A (HPRD) [PMID 15174051]; KRT6B (HPRD) [PMID 15174051]; KRT9 (HPRD) [PMID 15174051]; LAT (HPRD) [PMID 15174051].
HPX interacts with LATS1 (BioGRID) [PMID 35941108]; LCN1 (BioGRID) [PMID 24981860]; LCN2 (DIP) [PMID 21209336]; LDB3 (HPRD) [PMID 15174051]; LRRK2 (IntAct) [PMID 31046837]; LTN1 (IntAct/BioGRID) [PMID 26496610]; MAP2K2 (IntAct/BioGRID) [PMID 31980649]; MATN2 (BioGRID) [PMID 33961781]; MBNL1 (BioGRID) [PMID 33961781]; MED4 (IntAct/BioGRID) [PMID 25281560]; MIA2 (HPRD) [PMID 15174051]; MOCS3 (DIP) [PMID 21209336]; MYL4 (HPRD) [PMID 15174051]; NCOA3 (HPRD) [PMID 15174051]; NLRC4 (HPRD) [PMID 15174051]; NPHS1 (HPRD) [PMID 15174051]; NSD2 (IntAct/BioGRID) [PMID 24981860]; NSUN2 (DIP) [PMID 21209336]; OBSL1 (HPRD) [PMID 15174051]; OGT (DIP) [PMID 21209336]; OR2T6 (HPRD) [PMID 15174051]; OR3A2 (HPRD) [PMID 15174051]; OR8D2 (HPRD) [PMID 15174051]; ORM1 (BioGRID) [PMID 24981860]; P2RX6 (BioGRID) [PMID 33961781].
HPX interacts with PALB2 (HPRD) [PMID 15174051]; PCDH1 (HPRD) [PMID 15174051]; PCED1B (HPRD) [PMID 15174051]; PCM1 (BioGRID) [PMID 35384245]; PDE4B (HPRD) [PMID 15174051]; PDE6D (BioGRID) [PMID 33961781]; PDZRN4 (HPRD) [PMID 15174051]; PEBP1 (IntAct/BioGRID) [PMID 31980649]; PEG3 (HPRD) [PMID 15174051]; PF4V1 (HPRD) [PMID 15174051]; PHF11 (BioGRID) [PMID 33961781]; PLA2G4F (HPRD) [PMID 15174051]; PLAG1 (HPRD) [PMID 15174051]; POU6F2 (HPRD) [PMID 15174051]; PPBP (HPRD) [PMID 15174051]; PPP2R2B (BioGRID) [PMID 33961781]; PRG4 (HPRD) [PMID 15174051]; PRPF8 (DIP) [PMID 21209336]; PRR4 (BioGRID) [PMID 24981860]; PRSS3 (HPRD) [PMID 15174051]; PTDSS1 (BioGRID) [PMID 33961781]; QTRT2 (HPRD) [PMID 15174051]; RAF1 (IntAct/BioGRID) [PMID 31980649]; RANBP2 (HPRD) [PMID 15174051]; RANBP3 (HPRD) [PMID 15174051].
HPX interacts with RESF1 (HPRD) [PMID 15174051]; RET (IntAct/BioGRID) [PMID 35384245]; RHBDD1 (BioGRID) [PMID 33961781]; RLF (HPRD) [PMID 15174051]; RYR2 (HPRD) [PMID 15174051]; SACS (HPRD) [PMID 15174051]; SARAF (BioGRID) [PMID 33961781]; SCAF1 (HPRD) [PMID 15174051]; SCN5A (HPRD) [PMID 15174051]; SEC61B (HPRD) [PMID 15174051]; SEMA6C (HPRD) [PMID 15174051]; SERPINA1 (BioGRID) [PMID 24981860]; SERPINA3 (BioGRID) [PMID 24981860]; SERPING1 (HPRD) [PMID 15174051]; SETX (HPRD) [PMID 15174051]; SFXN4 (BioGRID) [PMID 33961781]; SGO2 (HPRD) [PMID 15174051]; SH3BP5 (HPRD) [PMID 15174051]; SLA2 (HPRD) [PMID 15174051]; SLC1A5 (HPRD) [PMID 15174051]; SLC25A13 (HPRD) [PMID 15174051]; SLC9A8 (HPRD) [PMID 15174051]; SNX27 (IntAct/BioGRID) [PMID 28514442, 33961781]; SORBS3 (HPRD) [PMID 15174051]; SOX2 (BioGRID) [PMID 34732716].
HPX interacts with SPAST (HPRD) [PMID 15174051]; SPATA31A7 (HPRD) [PMID 15174051]; SSUH2 (BioGRID) [PMID 33961781]; ST13 (HPRD) [PMID 15174051]; ST6GALNAC6 (BioGRID) [PMID 33961781]; STATH (BioGRID) [PMID 24981860]; STX17 (BioGRID) [PMID 33961781]; TF (DIP/BioGRID) [PMID 21209336, 24981860]; THRAP3 (HPRD) [PMID 15174051]; TIAM1 (HPRD) [PMID 15174051]; TLN2 (HPRD) [PMID 15174051]; TMEM115 (HPRD) [PMID 15174051]; TP63 (BioGRID) [PMID 21988832]; TRAPPC11 (HPRD) [PMID 15174051]; TSC22D1 (HPRD) [PMID 15174051]; TTN (HPRD) [PMID 15174051]; TTPAL (HPRD) [PMID 15174051]; TTR (HPRD) [PMID 15174051]; UBE2U (BioGRID) [PMID 33961781]; UPF1 (DIP) [PMID 21209336]; URM1 (IntAct/DIP) [PMID 21209336]; USP47 (DIP) [PMID 21209336]; VCP (BioGRID) [PMID 29540532]; ZNF232 (HPRD) [PMID 15174051]; ZNF292 (HPRD) [PMID 15174051].
HPX interacts with ZRANB1 (BioGRID) [PMID 35944360].